ciliary dyskinesia, primary, 36, X-linked
Homo sapiens, GenCC gene-disease validity submissions

Identifier: MONDO:0010517

Genes (1):
- DNAAF6 (dynein axonemal assembly factor 6): definitive (x-linked, ClinGen) PMID:23715323 PMID:24421334; strong (x-linked, Labcorp Genetics (formerly Invitae)) PMID:28041644 PMID:28176794; strong (x-linked, G2P) PMID:28041644 PMID:28176794; strong (x-linked, PanelApp Australia) PMID:24421334 PMID:28041644
